Organism: Saccharomyces cerevisiae S288C
Source: Gene Ontology annotations
Aspect: molecular function
Evidence codes: IMP mutant phenotype

Genes annotated directly (1):
- ACC1: enables, IMP PMID:15341732

GO term: acetyl-CoA binding
Binding to acetyl-CoA, an acyl-CoA having acetyl as its S-acetyl component.
Identifier: GO:1905502
Synonyms: acetyl-coenzyme A binding
Parent terms: is a acyl-CoA binding
